Organism: Sus scrofa
Source: Gene Ontology annotations
Aspect: biological process
Evidence codes: IBA biological aspect of ancestor; IEA electronic annotation

Genes annotated directly (2):
- PARG (poly(ADP-ribose) glycohydrolase): involved in, IEA; IBA
- RADX (RPA1 related single stranded DNA binding protein, X-linked): involved in, IBA

Genes annotated directly: involved in, IEA (9):
ACTL6A, INO80C, INO80D, USP1, NFRKB, RIOX1, SETD7, INO80, TFPT

Further genes annotated to more specific terms (118):
- ABL1 (ABL proto-oncogene 1, non-receptor tyrosine kinase)
- ABRAXAS1 (abraxas 1, BRCA1 A complex subunit)
- ACTB (actin beta)
- AGER (advanced glycosylation end-product specific receptor)
- ARID2 (AT-rich interaction domain 2)
- ATM (ATM serine/threonine kinase)
- AXIN2 (axin 2)
- BABAM1 (BRISC and BRCA1 A complex member 1)
- BABAM2 (BRISC and BRCA1 A complex member 2)
- BRCA1
- BRCC3 (BRCA1/BRCA2-containing complex subunit 3)
- BRD8 (bromodomain containing 8)
- CCDC117 (coiled-coil domain containing 117)
- CEBPG (CCAAT enhancer binding protein gamma)
- CGAS (cyclic GMP-AMP synthase)
- CHEK1 (checkpoint kinase 1)
- CREBBP (CREB binding protein)
- DDX11 (DEAD/H-box helicase 11)
- DEK (DEK proto-oncogene)
- DHX9 (DExH-box helicase 9)
- DMAP1 (DNA methyltransferase 1 associated protein 1)
- EP300 (E1A binding protein p300)
- EP400 (E1A binding protein p400)
- EPC2 (enhancer of polycomb homolog 2)
- ERCC8
- EYA1 (EYA transcriptional coactivator and phosphatase 1)
- EYA2 (EYA transcriptional coactivator and phosphatase 2)
- EYA3 (EYA transcriptional coactivator and phosphatase 3)
- EYA4 (EYA transcriptional coactivator and phosphatase 4)
- F1RX69
- FAM168A (family with sequence similarity 168 member A)
- FANCB (FA complementation group B)
- FBH1 (F-box DNA helicase 1)
- FGF10 (fibroblast growth factor 10)
- FH (fumarate hydratase)
- FIGNL1 (fidgetin like 1)
- FIRRM (FIGNL1 interacting regulator of recombination and mitosis)
- FMN2 (formin 2)
- FOXM1 (forkhead box M1)
- FUS (FUS RNA binding protein)
- HDAC10 (histone deacetylase 10)
- HDGFL2 (HDGF like 2)
- HELB (DNA helicase B)
- HELQ (helicase, POLQ like)
- HMGA2 (high mobility group AT-hook 2)
- HSF1 (heat shock transcription factor 1)
- ING3 (inhibitor of growth family member 3)
- KAT5 (lysine acetyltransferase 5)
- KLHL15 (kelch like family member 15)
- KMT5A (lysine methyltransferase 5A)
- KMT5C (lysine methyltransferase 5C)
- MAD2L2 (mitotic arrest deficient 2 like 2)
- MAGEF1 (MAGE family member F1)
- MBTD1 (mbt domain containing 1)
- MEAF6 (MYST/Esa1 associated factor 6)
- MGMT (O-6-methylguanine-DNA methyltransferase)
- MORF4L2 (mortality factor 4 like 2)
- MRE11
- MRGBP (MRG domain binding protein)
- NPAS2 (neuronal PAS domain protein 2)
- PARP1 (poly(ADP-ribose) polymerase 1)
- PARP3 (poly(ADP-ribose) polymerase family member 3)
- PELI1 (pellino E3 ubiquitin protein ligase 1)
- PIAS4 (protein inhibitor of activated STAT 4)
- PLK1 (polo like kinase 1)
- PMCH (pro-melanin concentrating hormone)
- PML (PML nuclear body scaffold)
- PNKP (polynucleotide kinase 3'-phosphatase)
- POLQ (DNA polymerase theta)
- POT1 (protection of telomeres 1)
- PPP4R2 (protein phosphatase 4 regulatory subunit 2)
- PPP4R3A (protein phosphatase 4 regulatory subunit 3A)
- PPP4R3B (protein phosphatase 4 regulatory subunit 3B)
- PPP4R3C
- PRKCG (protein kinase C gamma)
- PRKDC (protein kinase, DNA-activated, catalytic subunit)
- RAD50
- RAD51AP1 (RAD51 associated protein 1)
- RIF1 (replication timing regulatory factor 1)
- RNF168 (ring finger protein 168)
- RNF169 (ring finger protein 169)
- RNF8 (ring finger protein 8)
- RTEL1 (regulator of telomere elongation helicase 1)
- RUVBL2 (RuvB like AAA ATPase 2)
- SENP3 (SUMO specific peptidase 3)
- SETD2 (SET domain containing 2, histone lysine methyltransferase)
- SHLD1 (shieldin complex subunit 1)
- SHLD2 (shieldin complex subunit 2)
- SHLD3 (shieldin complex subunit 3)
- SIRT6 (sirtuin 6)
- SKP2 (S-phase kinase associated protein 2)
- SLF1 (SMC5-SMC6 complex localization factor 1)
- SLF2 (SMC5-SMC6 complex localization factor 2)
- SMCHD1 (structural maintenance of chromosomes flexible hinge domain containing 1)
- SPIDR
- SPIRE1 (spire type actin nucleation factor 1)
- SPIRE2 (spire type actin nucleation factor 2)
- TERF2IP (TERF2 interacting protein)
- TIGAR (TP53 induced glycolysis regulatory phosphatase)
- TIMELESS (timeless circadian regulator)
- TMEM161A (transmembrane protein 161A)
- TP53BP1 (tumor protein p53 binding protein 1)
- TRIM28 (tripartite motif containing 28)
- TWIST1 (twist family bHLH transcription factor 1)
- UBE2V2 (ubiquitin conjugating enzyme E2 V2)
- UBQLN4 (ubiquilin 4)
- UCHL3 (ubiquitin C-terminal hydrolase L3)
- UIMC1 (ubiquitin interaction motif containing 1)
- USP51 (ubiquitin specific peptidase 51)
- VPS72 (vacuolar protein sorting 72 homolog)
- WAS (WASP actin nucleation promoting factor)
- WDR48 (WD repeat domain 48)
- WHR1
- WRAP53 (WD repeat containing antisense to TP53)
- XRCC1
- YEATS4 (YEATS domain containing 4)
- ZCWPW1 (zinc finger CW-type and PWWP domain containing 1)
- ZNF365 (zinc finger protein 365)

GO term: regulation of DNA repair
Any process that modulates the frequency, rate or extent of DNA repair.
Identifier: GO:0006282
Parent terms: is a regulation of DNA metabolic process; is a regulation of cellular response to stress
Regulates: regulates DNA repair
Child terms with annotated genes: regulation of mismatch repair (3); negative regulation of DNA repair (29); positive regulation of DNA repair (87); regulation of single strand break repair (1); regulation of base-excision repair (3); regulation of double-strand break repair (92); regulation of nucleotide-excision repair (3)
